Organism: Caenorhabditis elegans
Source: WormBase anatomy annotations

Genes expressed here (5):
- sem-2 (Transcription factor sem-2): WBPaper00047042
- elt-6 (Transcription factor elt-6): WBPaper00004833
- eor-1 (C2H2-type domain-containing protein;Zinc finger protein): WBPaper00040986 | enriched, WBPaper00061340
- hcp-3 (Histone H3-like centromeric protein hcp-3): uncertain, WBPaper00005281
- egl-18 (Putative transcription factor egl-18): WBPaper00004833

Genes expressed here: enriched, WBPaper00061340 (299):
abhd-11.1, aph-2, ari-1.4, asp-4, atz-1, B0041.11, B0410.1, B0432.8, bath-10, bmk-1, brd-1, btb-13, btb-6, bub-1, C01A2.1, C02B10.3, C05B5.4, C05C8.5, C05G5.5, C08F1.10, C14H10.2, C17E4.20, C24H12.1, C32B5.18, C39B5.2,
C40A11.3, C40A11.4, C40A11.6, C42D4.18, C43D7.8, C47D12.4, cab-1, cav-1, ccb-2, cdc-6, cec-5, ced-4, ced-8, ced-9, ceh-27, ceh-32, ceh-43, ceh-5, ces-2, cest-7, cfz-2, clec-266, cnd-1, cnt-2, coh-1,
col-64, col-86, cpf-1, cpsf-3, ctf-18, cutl-16, cutl-20, cutl-29, cutl-3, cutl-9, D1086.11, dbd-11, dbd-12, ddl-2, del-4, duxl-1, E01G4.5, ebp-1, EEED8.15, ergi-2, F08G2.7, F13B6.1, F13H8.8, F14F9.5, F19G12.1,
F21D5.9, F23F1.4, F25G6.1, F28E10.5, F28H1.1, F29G9.1, F31D5.6, F35G2.1, F36H5.13, F36H5.4, F36H5.8, F38B6.3, F40G9.15, F40G9.5, F40G9.6, F44F1.6, F45C12.17, F45E10.2, F46B6.4, F47H4.2, F48E3.6, F53A2.1, F53B1.2, F54H12.5, F55C9.15,
F56H9.2, F57G12.1, F58D2.3, fbxa-153, fbxa-3, fbxb-10, fbxb-100, fbxb-101, fbxb-102, fbxb-105, fbxb-108, fbxb-111, fbxb-15, fbxb-35, fbxb-37, fbxb-39, fbxb-48, fbxb-50, fbxb-54, fbxb-56, fbxb-61, fbxb-62, fbxb-63, fbxb-66, fbxb-7,
fbxb-70, fbxb-77, fbxb-90, fbxb-91, fbxb-93, fbxb-96, fbxc-19, fbxc-40, fbxc-51, fkb-7, flcn-1, flh-3, gadr-3, gadr-6, gem-4, gogo-1, gon-4, gpa-9, gtap-1, H05C05.1, hcp-4, hil-2, hil-3, him-18, his-18,
his-24, his-47, his-60, his-61, his-67, his-7, his-9, hlh-16, hlh-19, hmg-1.1, hmg-1.2, hmg-11, hrpa-1, htz-1, ida-1, igcm-3, igcm-4, inx-7, K03H1.11, K04C1.2, K04G7.1, K06A1.2, K08H2.2, kal-1, kbp-2,
kel-3, kel-8, kmo-2, knl-2, kpc-1, kri-1, lin-12, lin-33, lin-5, lipl-7, M60.4, mat-3, mig-13, mix-1, mnk-1, mom-4, mom-5, ndg-4, nlr-1, npp-25, nssp-35, nsy-1, pid-4, pif-1, pigg-1,
plk-1, pmk-1, pole-2, pop-1, ptr-22, ptrg-1, pup-2, R03D7.2, R04A9.9, R04F11.3, R11H6.2, rabr-1, rcd-1, ref-2, rei-1, rsa-2, sas-7, scc-1, sdz-10, sdz-11, sex-1, sfxn-1.4, sgo-1, skpo-1, skr-19,
skr-21, smu-2, soem-1, sox-2, spi-1, sra-13, srlf-31, srt-63, sss-1, sto-1, sul-1, sys-1, T02E1.8, T02G5.14, T03F1.6, T04D1.2, T05A7.3, T05A7.7, T05D4.2, T05F1.4, T10E9.14, T11B7.2, T16A1.10, T19D12.6, T22C1.5,
T24C4.2, T25B9.8, T27A1.2, T27E4.5, T27E9.6, T28A11.22, T28B8.1, tab-1, tmed-13, tost-1, W04A8.2, W04A8.4, W04B5.2, W10D9.1, wrm-1, Y116F11A.3, Y116F11A.6, Y11D7A.3, Y11D7A.7, Y11D7A.8, Y17G9B.11, Y43F4A.1, Y43F8B.2, Y45G5AM.7, Y46G5A.7,
Y46G5A.8, Y50E8A.1, Y50E8A.5, Y51H7C.15, Y53C10A.10, Y53F4B.43, Y53F4B.7, Y71A12B.15, Y71F9AL.7, Y75B8A.18, Y82E9BR.17, ZC395.5, zen-4, zig-11, zipt-2.2, ZK1053.4, ZK430.5, ZK512.1, ZK643.2, ZK816.1, ZK909.6, ZK930.6, ztf-11, ztf-29

Structure: ABalaaaarr
embryonic cell
Identifier: WBbt:0006500
Parent terms: is a embryonic cell
